Phenotype: Dandy-Walker malformation
Organism: Homo sapiens
Source: Human Phenotype Ontology gene annotations
A congenital brain malformation typically characterized by incomplete formation of the cerebellar vermis, dilation of the fourth ventricle, and enlargement of the posterior fossa. In layman's terms, Dandy Walker malformation is a cyst in the cerebellum (typically symmetrical) that is involved with the fourth ventricle. This may interfere with the ability to drain cerebrospinal fluid from the brain, resulting in hydrocephalus. Dandy Walker cysts are formed during early embryonic development, while the brain forms. The cyst in the cerebellum typically has several blood vessels running through it connecting to the brain, thereby prohibiting surgical removal.
Identifier: HP:0001305
Synonyms: Dandy-walker anomaly; Dandy-Walker cyst
Parent terms: is a Cerebellar vermis hypoplasia; is a Dilated fourth ventricle; is a Cerebellar cyst; is a Enlarged posterior fossa

Genes with this phenotype in their diseases (150):
- AFF3 (ALF transcription elongation factor 3): KINSSHIP syndrome (OMIM:619297, 1/18)
- ALG3 (ALG3 alpha-1,3- mannosyltransferase): ALG3-CDG (ORPHA:79321, very rare)
- AP1S2 (adaptor related protein complex 1 subunit sigma 2): syndromic X-linked intellectual disability 5 (OMIM:304340, occasional)
- ARID1A (AT-rich interaction domain 1A): Coffin-Siris syndrome (ORPHA:1465, occasional); intellectual disability, autosomal dominant 14 (OMIM:614607, 1/3)
- ARID1B (AT-rich interaction domain 1B): Coffin-Siris syndrome 1 (OMIM:135900); Coffin-Siris syndrome (ORPHA:1465, occasional)
- ARID2 (AT-rich interaction domain 2): Coffin-Siris syndrome (ORPHA:1465, occasional); Coffin-Siris syndrome 6 (OMIM:617808, 1/1)
- ARMC9 (armadillo repeat containing 9): Joubert syndrome 30 (OMIM:617622, 1/11)
- ASXL1 (ASXL transcriptional regulator 1): Bohring-Opitz syndrome (ORPHA:97297, occasional); Bohring-Opitz syndrome (OMIM:605039)
- ATP6V0A2 (ATPase H+ transporting V0 subunit a2): Wrinkly skin syndrome (ORPHA:2834, frequent); autosomal recessive cutis laxa type 2A (OMIM:219200); Autosomal recessive cutis laxa type 2, classic type (ORPHA:357074, frequent)
- ATP6V1A (ATPase H+ transporting V1 subunit A): Autosomal recessive cutis laxa type 2, classic type (ORPHA:357074, frequent)
- ATP6V1B2 (ATPase H+ transporting V1 subunit B2): DOORS syndrome (ORPHA:79500, very rare)
- ATP6V1E1 (ATPase H+ transporting V1 subunit E1): Autosomal recessive cutis laxa type 2, classic type (ORPHA:357074, frequent)
- B3GALNT2 (beta-1,3-N-acetylgalactosaminyltransferase 2): Walker-Warburg syndrome (ORPHA:899, frequent)
- B4GALT1 (beta-1,4-galactosyltransferase 1): B4GALT1-congenital disorder of glycosylation (OMIM:607091, 1/1); B4GALT1-CDG (ORPHA:79332, occasional)
- B4GAT1 (beta-1,4-glucuronyltransferase 1): Walker-Warburg syndrome (ORPHA:899, frequent); muscular dystrophy-dystroglycanopathy (congenital with brain and eye anomalies), type A13 (OMIM:615287)
- B9D1 (B9 domain containing 1): Meckel syndrome (ORPHA:564, occasional)
- B9D2 (B9 domain containing 2): Meckel syndrome (ORPHA:564, occasional); Meckel syndrome, type 10 (OMIM:614175, 1/1)
- BCOR (BCL6 corepressor): microphthalmia, syndromic 2 (OMIM:300166, 1/11)
- BLTP1 (bridge-like lipid transfer protein family member 1): Alkuraya-Kucinskas syndrome (OMIM:617822, 1/1)
- BUB1 (BUB1 mitotic checkpoint serine/threonine kinase): Mosaic variegated aneuploidy syndrome (ORPHA:1052, very frequent)
- BUB1B (BUB1 mitotic checkpoint serine/threonine kinase B): Mosaic variegated aneuploidy syndrome (ORPHA:1052, very frequent); mosaic variegated aneuploidy syndrome 1 (OMIM:257300)
- BUB3 (BUB3 mitotic checkpoint protein): Mosaic variegated aneuploidy syndrome (ORPHA:1052, very frequent)
- C2CD3 (C2 domain containing 3 centriole elongation regulator): orofaciodigital syndrome type 14 (OMIM:615948); Orofaciodigital syndrome type 14 (ORPHA:434179, frequent)
- CC2D2A (coiled-coil and C2 domain containing 2A): Meckel syndrome (ORPHA:564, occasional)
- CCDC22 (CCC complex scaffolding subunit CCDC22): Ritscher-Schinzel syndrome 2 (OMIM:300963, 3/7); 3C syndrome (ORPHA:7, very frequent)
- CDC42 (cell division cycle 42): Takenouchi-Kosaki syndrome (ORPHA:487796, occasional)
- CDKN1C (cyclin dependent kinase inhibitor 1C): Beckwith-Wiedemann syndrome (OMIM:130650, occasional)
- CEP120 (centrosomal protein 120): short-rib thoracic dysplasia 13 with or without polydactyly (OMIM:616300, 1/2)
- CEP290 (centrosomal protein 290): Meckel syndrome (ORPHA:564, occasional); Meckel syndrome 4 (OMIM:611134)
- CEP57 (centrosomal protein 57): Mosaic variegated aneuploidy syndrome (ORPHA:1052, very frequent)
- CHD7 (chromodomain helicase DNA binding protein 7): CHARGE syndrome (ORPHA:138, occasional)
- COG8 (component of oligomeric golgi complex 8): COG8-congenital disorder of glycosylation (OMIM:611182, 1/1)
- COL4A1 (collagen type IV alpha 1 chain): Walker-Warburg syndrome (ORPHA:899, frequent)
- CPT2 (carnitine palmitoyltransferase 2): Carnitine palmitoyl transferase II deficiency, severe infantile form (ORPHA:228305, occasional)
- CRPPA (CDP-L-ribitol pyrophosphorylase A): Walker-Warburg syndrome (ORPHA:899, frequent); muscular dystrophy-dystroglycanopathy (congenital with brain and eye anomalies), type A, 7 (OMIM:614643)
- CSF1R (colony stimulating factor 1 receptor): brain abnormalities, neurodegeneration, and dysosteosclerosis (OMIM:618476, 1/4)
- CSPP1 (centrosome and spindle pole associated protein 1): Joubert syndrome with Jeune asphyxiating thoracic dystrophy (ORPHA:397715, occasional); Meckel syndrome (ORPHA:564, occasional)
- DAG1 (dystroglycan 1): Walker-Warburg syndrome (ORPHA:899, frequent)
- DDX3X (DEAD-box helicase 3 X-linked): Toriello-Carey syndrome (ORPHA:3338, very rare)
- DENND5A (DENN domain containing 5A): developmental and epileptic encephalopathy, 49 (OMIM:617281, 1/3)
- DHCR7 (7-dehydrocholesterol reductase): Smith-Lemli-Opitz syndrome (OMIM:270400, 11/55)
- DOK7 (docking protein 7): Fetal akinesia deformation sequence (ORPHA:994, occasional)
- DPF2 (double PHD fingers 2): Coffin-Siris syndrome (ORPHA:1465, occasional)
- DPH1 (diphthamide biosynthesis 1): developmental delay with short stature, dysmorphic facial features, and sparse hair 1 (OMIM:616901, 4/6); Craniofacial dysplasia-short stature-ectodermal anomalies-intellectual disability syndrome (ORPHA:459061, frequent)
- DPH2 (diphthamide biosynthesis 2): Craniofacial dysplasia-short stature-ectodermal anomalies-intellectual disability syndrome (ORPHA:459061, frequent)
- DPYSL5 (dihydropyrimidinase like 5): Ritscher-Schinzel syndrome 4 (OMIM:619435, 1/8); 3C syndrome (ORPHA:7, very frequent)
- DYNC2H1 (dynein cytoplasmic 2 heavy chain 1): Short rib-polydactyly syndrome, Verma-Naumoff type (ORPHA:93271, occasional)
- DYNC2I1 (dynein 2 intermediate chain 1): Short rib-polydactyly syndrome, Verma-Naumoff type (ORPHA:93271, occasional)
- DYNC2I2 (dynein 2 intermediate chain 2): Short rib-polydactyly syndrome, Verma-Naumoff type (ORPHA:93271, occasional)
- EBP (EBP cholestenol delta-isomerase): MEND syndrome (ORPHA:401973, frequent); MEND syndrome (OMIM:300960); X-linked chondrodysplasia punctata 2 (OMIM:302960, 1/8)
- ESCO2 (establishment of sister chromatid cohesion N-acetyltransferase 2): Juberg-Hayward syndrome (ORPHA:2319, occasional)
- EVC (EvC ciliary complex subunit 1): Ellis-van Creveld syndrome (OMIM:225500)
- EVC2 (EvC ciliary complex subunit 2): Ellis-van Creveld syndrome (OMIM:225500)
- EXOC3L2 (exocyst complex component 3 like 2): brain malformation renal syndrome (OMIM:620943, 2/4)
- FAR1 (fatty acyl-CoA reductase 1): Fatty acyl-CoA reductase 1 deficiency (ORPHA:438178, occasional); fatty acyl-CoA reductase 1 deficiency (OMIM:616154, 1/3)
- FGFR1 (fibroblast growth factor receptor 1): encephalocraniocutaneous lipomatosis (OMIM:613001)
- FKRP (fukutin related protein): muscular dystrophy-dystroglycanopathy (congenital with brain and eye anomalies), type A1 (OMIM:236670, 2/2); Walker-Warburg syndrome (ORPHA:899, frequent); muscular dystrophy-dystroglycanopathy (congenital with brain and eye anomalies), type A5 (OMIM:613153, 1/1)
- FKTN (fukutin): muscular dystrophy-dystroglycanopathy (congenital with brain and eye anomalies), type A1 (OMIM:236670, 2/2); Walker-Warburg syndrome (ORPHA:899, frequent)
- FLVCR2 (FLVCR choline and putative heme transporter 2): proliferative vasculopathy and hydranencephaly-hydrocephaly syndrome (OMIM:225790)
- FTO (FTO alpha-ketoglutarate dependent dioxygenase): lethal polymalformative syndrome, Boissel type (OMIM:612938, 2/8)
- GeneID:105259599: Beckwith-Wiedemann syndrome (OMIM:130650, occasional)
- GJB2 (gap junction protein beta 2): KID syndrome (ORPHA:477, very rare)
- GJB6 (gap junction protein beta 6): KID syndrome (ORPHA:477, very rare)
- GLDN (gliomedin): Fetal akinesia deformation sequence (ORPHA:994, occasional)
- GLI3 (GLI family zinc finger 3): Acrocallosal syndrome (ORPHA:36, frequent)
- GPC3 (glypican 3): Simpson-Golabi-Behmel syndrome (ORPHA:373, occasional)
- GPC4 (glypican 4): Simpson-Golabi-Behmel syndrome (ORPHA:373, occasional)
- GTF3C3 (general transcription factor IIIC subunit 3): neurodevelopmental disorder with dysmorphic facies, brain anomalies, and seizures (OMIM:621201, 3/3)
- GTPBP2 (GTP binding protein 2): Jaberi-Elahi syndrome (OMIM:617988, 1/2)
- HRAS (HRas proto-oncogene, GTPase): Linear nevus sebaceus syndrome (ORPHA:2612, occasional)
- HYLS1 (HYLS1 centriolar and ciliogenesis associated): hydrolethalus syndrome 1 (OMIM:236680)
- IFT80 (intraflagellar transport 80): Short rib-polydactyly syndrome, Verma-Naumoff type (ORPHA:93271, occasional)
- IGF2 (insulin like growth factor 2): Beckwith-Wiedemann syndrome (OMIM:130650, occasional)
- INPP4A (inositol polyphosphate-4-phosphatase type I A): neurodevelopmental disorder with growth impairment, quadriparesis, and poor or absent speech (OMIM:621354, 1/1)
- KCNQ1 (potassium voltage-gated channel subfamily Q member 1): Beckwith-Wiedemann syndrome (OMIM:130650, occasional)
- KCNQ1OT1 (KCNQ1 opposite strand/antisense transcript 1): Beckwith-Wiedemann syndrome (OMIM:130650, occasional)
- KIAA0586 (KIAA0586): Joubert syndrome with Jeune asphyxiating thoracic dystrophy (ORPHA:397715, occasional)
- KIF21A (kinesin family member 21A): Fetal akinesia deformation sequence (ORPHA:994, occasional)
- KIF5A (kinesin family member 5A): myoclonus, intractable, neonatal (OMIM:617235, 1/1)
- KIF7 (kinesin family member 7): Acrocallosal syndrome (ORPHA:36, frequent)
- KRAS (KRas proto-oncogene, GTPase): Linear nevus sebaceus syndrome (ORPHA:2612, occasional)
- LARGE1 (LARGE xylosyl- and glucuronyltransferase 1): muscular dystrophy-dystroglycanopathy (congenital with brain and eye anomalies), type A1 (OMIM:236670, 2/2); Walker-Warburg syndrome (ORPHA:899, frequent); muscular dystrophy-dystroglycanopathy (congenital with brain and eye anomalies), type A6 (OMIM:613154, 1/2)
- MAB21L1 (mab-21 like 1): cerebellar, ocular, craniofacial, and genital syndrome (OMIM:618479, 1/1); Cerebello-oculo-facio-genital syndrome (ORPHA:495875, frequent)
- MAGEL2 (MAGE family member L2): Fetal akinesia deformation sequence (ORPHA:994, occasional)
- MID1 (midline 1): Opitz GBBB syndrome (ORPHA:2745, occasional)
- MKS1 (MKS transition zone complex subunit 1): Meckel syndrome (ORPHA:564, occasional); Meckel syndrome, type 1 (OMIM:249000)
- MTM1 (myotubularin 1): X-linked myotubular myopathy (OMIM:310400, 1/45)
- MUSK (muscle associated receptor tyrosine kinase): Fetal akinesia deformation sequence (ORPHA:994, occasional)
- MYOD1 (myogenic differentiation 1): Fetal akinesia deformation sequence (ORPHA:994, occasional)
- NPHP3 (nephrocystin 3): Meckel syndrome 7 (OMIM:267010, 1/5); Renal-Hepatic-Pancreatic Dysplasia 1 (OMIM:208540, occasional); NPHP3-related Meckel-like syndrome (ORPHA:3032, very frequent)
- NRAS (NRAS proto-oncogene, GTPase): Linear nevus sebaceus syndrome (ORPHA:2612, occasional); Neurocutaneous Melanosis (OMIM:249400, occasional)
- NUP88 (nucleoporin 88): Fetal akinesia deformation sequence (ORPHA:994, occasional)
- OFD1 (OFD1 centriole and centriolar satellite protein): Orofaciodigital syndrome type 1 (ORPHA:2750, occasional)
- PGAP2 (post-GPI attachment to proteins 2): hyperphosphatasia with impaired intellectual development syndrome 3 (OMIM:614207, 1/3)
- PHGDH (phosphoglycerate dehydrogenase): Neu-Laxova syndrome 1 (OMIM:256520)
- PIEZO2 (piezo type mechanosensitive ion channel component 2): Marden-Walker syndrome (OMIM:248700, 1/1)
- PIGN (phosphatidylinositol glycan anchor biosynthesis class N): Fryns syndrome (ORPHA:2059, occasional)
- PLCH1 (phospholipase C eta 1): holoprosencephaly 14 (OMIM:619895, 1/4)
- PLG (plasminogen): Hypoplasminogenemia (ORPHA:722, occasional); hypoplasminogenemia (OMIM:217090, 1/2)
- PMM2 (phosphomannomutase 2): PMM2-CDG (ORPHA:79318, very rare)
- POGZ (pogo transposable element derived with ZNF domain): intellectual disability-microcephaly-strabismus-behavioral abnormalities syndrome (OMIM:616364, 3/9)
- POLR1A (RNA polymerase I subunit A): acrofacial dysostosis Cincinnati type (OMIM:616462, 1/1)
- POLR3A (RNA polymerase III subunit A): Wiedemann-Rautenstrauch syndrome (OMIM:264090)
- POMGNT1 (protein O-linked mannose N-acetylglucosaminyltransferase 1 (beta 1,2-)): Walker-Warburg syndrome (ORPHA:899, frequent)
- POMGNT2 (protein O-linked mannose N-acetylglucosaminyltransferase 2 (beta 1,4-)): Walker-Warburg syndrome (ORPHA:899, frequent)
- POMK (protein O-mannose kinase): Walker-Warburg syndrome (ORPHA:899, frequent)
- POMT1 (protein O-mannosyltransferase 1): muscular dystrophy-dystroglycanopathy (congenital with brain and eye anomalies), type A1 (OMIM:236670, 2/2); Walker-Warburg syndrome (ORPHA:899, frequent)
- POMT2 (protein O-mannosyltransferase 2): muscular dystrophy-dystroglycanopathy (congenital with brain and eye anomalies), type A1 (OMIM:236670, 2/2); Walker-Warburg syndrome (ORPHA:899, frequent)
- PPP1CB (protein phosphatase 1 catalytic subunit beta): Noonan syndrome-like disorder with loose anagen hair 2 (OMIM:617506, 1/3)
- RAPSN (receptor associated protein of the synapse): Fetal akinesia deformation sequence (ORPHA:994, occasional)
- RBMX (RNA binding motif protein X-linked): Severe X-linked intellectual disability, Gustavson type (ORPHA:3078, occasional)
- RNF113A (ring finger protein 113A): trichothiodystrophy 5, nonphotosensitive (OMIM:300953, 2/2)
- RPGRIP1 (RPGR interacting protein 1): Meckel syndrome (ORPHA:564, occasional)
- RPGRIP1L (RPGRIP1 like): Meckel syndrome (ORPHA:564, occasional)
- RXYLT1 (ribitol xylosyltransferase 1): Walker-Warburg syndrome (ORPHA:899, frequent)
- SEMA3E (semaphorin 3E): CHARGE syndrome (ORPHA:138, occasional)
- SLC18A3 (solute carrier family 18 member A3): Fetal akinesia deformation sequence (ORPHA:994, occasional)
- SLC35A2 (solute carrier family 35 member A2): SLC35A2-CDG (ORPHA:356961, very rare)
- SMARCA4 (SWI/SNF related BAF chromatin remodeling complex subunit ATPase 4): Coffin-Siris syndrome (ORPHA:1465, occasional); intellectual disability, autosomal dominant 16 (OMIM:614609, 1/6)
- SMARCB1 (SWI/SNF related BAF chromatin remodeling complex subunit B1): Coffin-Siris syndrome (ORPHA:1465, occasional)
- SMARCC2 (SWI/SNF related BAF chromatin remodeling complex subunit C2): Coffin-Siris syndrome (ORPHA:1465, occasional)
- SMARCD1 (SWI/SNF related BAF chromatin remodeling complex subunit D1): Coffin-Siris syndrome (ORPHA:1465, occasional)
- SMARCE1 (SWI/SNF related BAF chromatin remodeling complex subunit E1): Coffin-Siris syndrome (ORPHA:1465, occasional); Coffin-Siris syndrome 5 (OMIM:616938)
- SMG9 (SMG9 nonsense mediated mRNA decay factor): heart and brain malformation syndrome (OMIM:616920, 2/3)
- SOX11 (SRY-box transcription factor 11): Coffin-Siris syndrome (ORPHA:1465, occasional)
- SOX4 (SRY-box transcription factor 4): Coffin-Siris syndrome (ORPHA:1465, occasional)
- TBC1D24 (TBC1 domain family member 24): DOORS syndrome (OMIM:220500, occasional); DOORS syndrome (ORPHA:79500, very rare)
- TBC1D32 (TBC1 domain family member 32): Alsahan-Harris syndrome (OMIM:621307, 1/1)
- TCTN1 (tectonic family member 1): Meckel syndrome (ORPHA:564, occasional)
- TCTN2 (tectonic family member 2): Meckel syndrome (ORPHA:564, occasional)
- TCTN3 (tectonic family member 3): Meckel syndrome (ORPHA:564, occasional)
- TMEM107 (transmembrane protein 107): Meckel syndrome (ORPHA:564, occasional)
- TMEM138 (transmembrane protein 138): Joubert syndrome 16 (OMIM:614465, 1/12)
- TMEM216 (transmembrane protein 216): Meckel syndrome 2 (OMIM:603194, 1/9); Meckel syndrome (ORPHA:564, occasional)
- TMEM231 (transmembrane protein 231): Meckel syndrome (ORPHA:564, occasional)
- TMEM237 (transmembrane protein 237): Joubert syndrome 14 (OMIM:614424, 4/19); Meckel syndrome (ORPHA:564, occasional)
- TMEM67 (transmembrane protein 67): Meckel syndrome (ORPHA:564, occasional); Meckel syndrome, type 3 (OMIM:607361, 1/12)
- TRIP13 (thyroid hormone receptor interactor 13): Mosaic variegated aneuploidy syndrome (ORPHA:1052, very frequent)
- TUBA1A (tubulin alpha 1a): Fetal akinesia deformation sequence (ORPHA:994, occasional)
- TUBB (tubulin beta class I): skin creases, congenital symmetric circumferential, 1 (OMIM:156610, 1/3)
- TXNDC15 (thioredoxin domain containing 15): Meckel syndrome (ORPHA:564, occasional)
- USP9X (ubiquitin specific peptidase 9 X-linked): X-linked female restricted facial dysmorphism-short stature-choanal atresia-intellectual disability (ORPHA:480880, frequent); intellectual developmental disorder, X-linked 99, syndromic, female-restricted (OMIM:300968, 5/13)
- VPS35L (VPS35 endosomal protein sorting factor like): 3C syndrome (ORPHA:7, very frequent)
- VPS51 (VPS51 subunit of GARP complex): pontocerebellar hypoplasia, type 13 (OMIM:618606, 1/2)
- WASHC5 (WASH complex subunit 5): Ritscher-Schinzel syndrome 1 (OMIM:220210); 3C syndrome (ORPHA:7, very frequent)
- WDR35 (WD repeat domain 35): Short rib-polydactyly syndrome, Verma-Naumoff type (ORPHA:93271, occasional)
- WDR73 (WD repeat domain 73): Galloway-Mowat syndrome 1 (OMIM:251300, occasional)
- WDR81 (WD repeat domain 81): hydrocephalus, congenital, 3, with brain anomalies (OMIM:617967, 1/5)
- ZIC1 (Zic family zinc finger 1): craniosynostosis 6 (OMIM:616602, 1/9); Isolated Dandy-Walker malformation (ORPHA:217, very frequent); structural brain anomalies with impaired intellectual development and craniosynostosis (OMIM:618736, 1/9)
- ZIC4 (Zic family zinc finger 4): Isolated Dandy-Walker malformation (ORPHA:217, very frequent)

Genes in whose patients this phenotype was looked for and not seen (2):
- KRAS : Noonan syndrome 3 (OMIM:609942, 0/7)
- SMARCB1 : intellectual disability, autosomal dominant 15 (OMIM:614608, 0/2)
